# decreased protein ubiquitination during vegetative growth

Organism: Schizosaccharomyces pombe
Source: PomBase single-locus phenotype annotations

A cellular process phenotype observed in the vegetative growth phase of the life cycle in which the occurrence of ubiquitination of one or more specific proteins, or of specific protein sites, is decreased.

Genes whose perturbation gives this phenotype (15):
- any1 (arrestin-related substrate adaptor Any1): any1delta (deletion, Western blot assay) PMID:23813957; any1-P116G117/WW (amino_acid_mutation, Not assayed or wild type, Western blot assay) PMID:24876389
- apc15 (anaphase-promoting complex platform subcomplex scaffold subunit Apc15): apc15delta (deletion, gel electrophoresis) PMID:28366744
- mei2 (RNA-binding protein Mei2): mei2-9A (amino_acid_mutation, Not assayed or wild type, Western blot assay) PMID:24741065; mei2-8A (amino_acid_mutation, Not assayed or wild type, Western blot assay) PMID:24741065
- mot2 (CCR4-Not complex subunit Mot2): mot2delta (deletion, Western blot assay) PMID:28841135
- php4 (CCAAT-binding factor complex repressor Php4): php4-K217R (amino_acid_mutation, Not assayed or wild type, Co-immunoprecipitation experiment) PMID:38272226; php4-K274R (amino_acid_mutation, Not assayed or wild type, Co-immunoprecipitation experiment) PMID:38272226; php4-K217R-K274R (amino_acid_mutation, Not assayed or wild type, Co-immunoprecipitation experiment) PMID:38272226
- pub1 (HECT-type ubiquitin-protein ligase E3 Pub1): pub1delta (deletion, Western blot assay) PMID:23813957
- rhp18 (postreplication repair E3 ubiquitin-protein ligase): rhp18-40 (unknown, Not assayed or wild type, Western blot assay) PMID:17277362; rhp18-1 (amino_acid_mutation, Not assayed or wild type, Western blot assay) PMID:17277362; rhp18delta (deletion, Western blot assay) PMID:17277362
- rhp6 (ubiquitin-conjugating enzyme E2 2): sng1-1 (unknown, Not assayed or wild type, gel electrophoresis) PMID:12511578; rhp6-Y82N (amino_acid_mutation, Not assayed or wild type, Enzyme assay data) PMID:23416107
- slx8 (SUMO-targeted ubiquitin-protein ligase E3 Slx8): slx8-R247G (amino_acid_mutation, Not assayed or wild type, Epitope-tagged protein immunolocalization experiment data) PMID:28552615
- SPOM_SPAC12B10.01C (ubiquitin-protein ligase E3): hul6delta (deletion, Co-immunoprecipitation experiment) PMID:38272226
- uba1 (ubiquitin-activating enzyme E1): uba1-F956D (amino_acid_mutation, Not assayed or wild type, Enzyme assay data) PMID:23416107; uba1-L685A (amino_acid_mutation, Not assayed or wild type, Enzyme assay data) PMID:23416107; uba1-F689A,F701A (amino_acid_mutation, Not assayed or wild type, Enzyme assay data) PMID:23416107; 13 more
- ubc11 (ubiquitin-conjugating enzyme E2-C Ubc11): ubcP4-140 (unknown, Not assayed or wild type, Western blot assay) PMID:12724408; ubc11-P93L (amino_acid_mutation, Not assayed or wild type, Western blot assay) PMID:23442800
- ubc4 (ubiquitin-conjugating enzyme Ubc4): ubc4-P118A (amino_acid_mutation, Not assayed or wild type, Enzyme assay data) PMID:23416107; ubc4-N79Y,L119A (amino_acid_mutation, Not assayed or wild type, Enzyme assay data) PMID:23416107; ubc4-P121A (amino_acid_mutation, Not assayed or wild type, Enzyme assay data) PMID:23416107; 9 more
- ubc8 (ubiquitin conjugating enzyme Ubc8): ubc8-L120A (amino_acid_mutation, Not assayed or wild type, Enzyme assay data) PMID:23416107
- ubr1 (N-end-recognizing protein, UBR ubiquitin-protein ligase E3 Ubr1): ubr1delta (deletion, Western blot assay) PMID:28841135

Further genes annotated to more specific terms (1):
- htb1 (histone H2B Htb1)

Identifier: FYPO:0002768
Synonyms: decreased protein ubiquitinylation during vegetative growth; decreased protein ubiquitylation during vegetative growth; reduced protein ubiquitination during vegetative growth
Parent terms: is a abnormal protein ubiquitination during vegetative growth; is a decreased protein ubiquitination
Child terms with annotated genes: decreased histone H2B-K119 ubiquitination at double-strand break site during vegetative growth (1)
